MP_AORTITIS
Mus musculus, MSigDB 2026.2.Mm, Mammalian Phenotype Ontology

inflammation of the aorta

Exact source: MP:0010139

Members (5):
- Ifngr1 (interferon gamma receptor 1)
- Timp3 (tissue inhibitor of metalloproteinase 3)
- Fbn1 (fibrillin 1)
- Lpo (lactoperoxidase)
- Il1rn (interleukin 1 receptor antagonist)
